# DYNC1LI2

Organism: Homo sapiens
Source: miEAA, NPInter mature

microRNAs (142):
hsa-miR-483-3p hsa-miR-449b-3p hsa-miR-3165 hsa-miR-148a-3p hsa-miR-578 hsa-miR-149-3p hsa-miR-548o-3p hsa-miR-129-2-3p hsa-miR-106b-3p hsa-miR-616-3p hsa-miR-302b-3p hsa-miR-518a-3p hsa-miR-371a-3p hsa-miR-520d-3p hsa-miR-497-3p hsa-miR-105-3p hsa-miR-195-3p hsa-miR-455-3p hsa-miR-378b hsa-miR-103a-2-5p hsa-miR-3064-3p hsa-miR-4295 hsa-miR-6504-3p hsa-miR-378e hsa-miR-448
hsa-miR-520b-3p hsa-miR-301b-3p hsa-miR-302e hsa-miR-520c-3p hsa-miR-302a-3p hsa-miR-1178-3p hsa-miR-301a-3p hsa-miR-330-3p hsa-miR-148b-3p hsa-miR-19b-1-5p hsa-miR-19a-3p hsa-miR-520a-3p hsa-miR-4287 hsa-miR-659-3p hsa-miR-519d-3p hsa-miR-33a-3p hsa-miR-152-3p hsa-miR-33b-3p hsa-miR-93-3p hsa-miR-378f hsa-miR-626 hsa-miR-548e-3p hsa-miR-876-3p hsa-miR-1267 hsa-miR-135b-5p
hsa-miR-20a-3p hsa-miR-28-3p hsa-miR-17-3p hsa-miR-592 hsa-miR-543 hsa-miR-3185 hsa-miR-3180-3p hsa-miR-9-3p hsa-miR-378d hsa-miR-2115-3p hsa-miR-4328 hsa-miR-1253 hsa-miR-130a-3p hsa-miR-582-3p hsa-miR-218-1-3p hsa-miR-519a-3p hsa-miR-19b-2-5p hsa-miR-130b-3p hsa-miR-888-3p hsa-miR-5195-3p hsa-miR-361-3p hsa-miR-34a-3p hsa-miR-302c-3p hsa-miR-1298-5p hsa-miR-586
hsa-miR-367-3p hsa-miR-96-3p hsa-miR-590-3p hsa-miR-424-3p hsa-miR-548x-3p hsa-miR-527 hsa-miR-92a-2-5p hsa-miR-519b-3p hsa-miR-378a-3p hsa-miR-106a-3p hsa-miR-526b-3p hsa-miR-302d-3p hsa-miR-513b-5p hsa-miR-107 hsa-miR-449a hsa-miR-607 hsa-miR-145-3p hsa-miR-378h hsa-miR-557 hsa-miR-425-5p hsa-miR-1323 hsa-miR-4279 hsa-miR-520e-3p hsa-miR-3139 hsa-miR-7-1-3p
hsa-miR-144-3p hsa-miR-553 hsa-miR-708-3p hsa-miR-422a hsa-miR-454-3p hsa-miR-507 hsa-miR-16-1-3p hsa-miR-4267 hsa-miR-15b-3p hsa-miR-378c hsa-miR-641 hsa-miR-4282 hsa-miR-4304 hsa-miR-548t-5p hsa-miR-3163 hsa-miR-4310 hsa-miR-486-3p hsa-miR-1913 hsa-miR-378i hsa-miR-1256 hsa-miR-373-3p hsa-miR-7-2-3p hsa-miR-20b-3p hsa-miR-3133 hsa-miR-548a-3p
hsa-miR-192-3p hsa-miR-15a-3p hsa-miR-519c-3p hsa-miR-548f-3p hsa-miR-431-3p hsa-miR-513c-5p hsa-miR-186-3p hsa-miR-668-3p hsa-miR-767-3p hsa-miR-1237-3p hsa-miR-372-3p hsa-miR-203a-3p hsa-miR-491-3p hsa-miR-3666 hsa-miR-450b-3p hsa-miR-6838-5p hsa-miR-877-3p
